Organism: Homo sapiens
Source: Harmonizome dataset Allen Brain Atlas Prenatal Human Brain Tissue Gene Expression Profiles
Set type: tissue
Association: gene-tissue associations by differential expression of gene across tissues
Measurement: gene expression by microarray

High expression (529):
PYGO2, OR4D5, GRIPAP1, KRTAP19-6, MYRFL, CSAG4, SFSWAP, COL20A1, FTL, GATA2, IPO5P1, TLNRD1, ADM, TBX21, SRRM2, ELOB, PPP1R1B, PDK2, PARP16, RPS18, SPAG11B, RPS2, PLK3, EXOSC6, SPINK1,
H1-9P, PDCL2, MYO9B, TESPA1, LINC01587, BRD4, ACACB, LINC02912, SPRR3, ABRA, GUSBP2, TRIM35, FTH1, SLC2A7, MAGEB4, ZNF3, ZNF417, RPS2P32, AVIL, STK11, SPRED2, SRM, MAU2, EDF1, CDH4,
CEACAM6, KHSRP, OTOA, RTP5, OR51E1, ALDH8A1, PGBDF, RBM42, CREBBP, PGAM5, NANOG, KCNMB3, TCOF1, LOC401242, TMEM213, LOC100130071, SCGB2B2, LOC493754, NYX, OR5C1, CDRT4, CHD8, FPR2, TSLIG3B, TMED6,
GPR179, CROCCP3, RRN3P3, USP7, ENPP3, GCSAM, LRRC19, CFAP46, BSN, KRTAP3-2, PRY2, VASH2, INSR, RAI1, MYL9, CLLU1, CBFA2T2, ZNF71, DOCK6, FAM222B, SYT8, MBD5, RPSAP52, MUC17, NLRC3,
KRTAP12-1, ARHGEF11, NUMB, FAM106A, ZZEF1, PRR13P3, TCL1A, LSM14B, ANK1, ARHGAP44, SCNN1G, ZNF629, AGPAT1, ZMYND8, SUPT6H, RPL13, HELZ, FAM193B, HEYL, FAM180A, TMEM151A, PCDH11X, TMPRSS11F, MORC2, SRARP,
LINC00174, TAGLN, SMA4, ZAR1, P2RY11, MAP3K3, TGM5, SRRM4, USP42, TEX55, FAM177B, NUTM1, GUSBP11, GBP7, PRKCZ, MFSD2A, HIC2, ACTA1, CTBP1, ARHGAP8, RNASE9, C10orf62, NECTIN4, NAIP, GDAP1L1,
CLEC2A, LOC390705, ENG, GRXCR2, ZNF423, SCARB1, CMIP, RNF17, NLGN2, CLDN5, LIMCH1, GPR17, RETNLB, ACTA2, NAV1, ARHGAP39, TRDN, CHERP, ZRSR2, EFNA1, CICP26, CCRL2, LIPH, AOAH, OLFML1,
ADGB, SFTPA1, IL12B, ZMIZ1, LOC100130700, LBP, RCAN1, HIP1R, PIK3AP1, APLN, SPATA31H1, GALR2, SPATA31D1, ELFN2, DOP1B, GP5, HPX, TMPRSS2, ST6GALNAC1, OLIG2, VPS18, ZNF490, CAPZA3, PI4KAP2, EME2,
CHRDL1, GPR4, PHGR1, LINC00670, HNRNPL, TM6SF2, LOC441124, LOC100287430, RAI2, CDH22, GGT5, LRRC4, PPP1R27, LINC00917, SACK1B, ROBO4, POF1B, LCE2D, LINC01549, LINC02915, ISG20, CSNK1E, MMRN2, ITGA1, SFTA1P,
NXT1, ANKRD11, RGSL1, TNFRSF10D, OR10W1, ATF5, CC2D1A, GDF11, ZSCAN21, MYPN, GPRASP3, DCHS1, AKR1D1, USP31, ADORA2A, EGFL8, NPIPB4, MKX, FAM186B, IL4R, TTYH3, STRA6, EPN2, SLC5A3, PTX3,
ANP32A-IT1, FAM9B, RBM10, AGAP4, LNX1, GK2, ASTN2, P4HA3, PI4KA, SLC5A5, DSCAM, ATP10A, DRAXIN, MYH11, RPS10, ANGPTL4, RPL13AP6, FRMD1, SEC14L3, VANGL2, DCST1, CSAG1, FAM171A1, SLC38A5, SCP2D1,
ADGRA2, MAP4K1, PCDHGB3, RPL13AP5, CDX4, NR2E3, MAFF, SLAMF7, GNG7, RPRD1B, JAML, LINC01102, RERE, LOC100128288, ZNF175, S100Z, PDGFRA, UBXN6, PRAC1, TLX1NB, NUAK1, CD86, PTPN23, TMEM44, POLG,
COL8A2, ZNF462, HAS3, TPRXL, C1QC, USHBP1, FTMT, EDN1, SKOR1, DIPK2B, TEX46, LOC100128843, AHDC1, YLPM1, DRD4, LOC148430, C1orf185, ZNF841, SRGAP1, ACTN4, CELF1, IZUMO1, GRIK3, OR51A7, ECSCR,
MAS1, HSPA12B, DKK1, TMIGD1, SPANXN4, EEIG2, TLK2, LOC730234, OR8S1, FLJ31715, TRMT9B, SIGLEC5, SMPX, ESAM, C9orf163, UVSSA, MGC12916, SLC7A5, CNDP2, ICAM2, NCOR2, TAS2R9, OSM, PRR15L, MAP1LC3C,
TMSB4XP8, LIF, SLC5A8, C2orf42, SPPL2C, CYP26A1, SORL1, SLC25A44, EVX2, CYP2C8, CRCT1, OR11A1, UBA52, ZKSCAN1, SRRM5, DUSP4, BTF3, FOXL2, TM4SF1, FLACC1, RPS19, OSBPL10, PHLDB1, STAG3L1, LCA5L,
TSPAN32, LOC100132147, PTGDR2, MAP3K4, CYP20A1, FHDC1, YBX1, UTF1, RPL32, STRN3, ACVRL1, TOX4, SLC17A8, PRKRIP1, ODAM, ACSBG2, LOC388849, GIMAP5, RUVBL1, HHEX, MFSD2B, RPL29P2, GOLGA2P11, RPS28, ITIH2,
HMX1, RPL18AP3, MATN1-AS1, RAD23B, PCDHB12, PRELID3A, DDX20, SDR16C6P, MEIS2, PALM3, INTS4P2, LOC150776, ECE1, CD34, CD4, IL1R2, RGCC, GIMAP1, NPIPB15, TMEM204, BMP15, NINL, CLDN20, BUD23, DAZ1,
NKX2-2, GOLGA3, ZBTB40, OR5B21, RPL24, IGDCC3, STAT5B, HOXA6, ATXN2L, PDE8B, VAX2, PPM1L, SART1, RPL23AP32, SLC2A1, VAMP5, ILF3, GAREM1, CD200R1, PML, A4GALT, RTKN, SULT1C3, PP12613, TMEM184A,
SDC3, PTPN14, CTIF, GALNT15, EGFL7, FOXD3, CCDC62, FZD4, GOLGA6L2, COL4A2, HS3ST3B1, TIE1, RPL8, LCP1, CSNK1D, OR5A1, KRT5, TREH, ADRA2A, PRG2, KIAA2013, LOC100190986, SDK1, SLAMF9, CARNMT1,
ELK4, LGALS9C, YJU2B, HS6ST3, FLJ34521, EN1, ERICH4, RAB17, MYMK, KLHL28, CTNND1, KANK2, IQCF3, KCNK2, XAGE2, NAT16, ADA, BRF1, BTBD8, GNAO1-AS1, LATS1, GNL3L, ATP8B1, CFAP97D1, BCAR1,
KRT13, LINC01558, AKAP17A, SH2B2, GPX5, PBOV1, MT4, POM121L9P, PTPN1, COL18A1, IL5, SLC22A23, RPS15, SPATA3, LINC00304, ZNF587, SCAND2P, CSPG4, VWF, ITGA10, HDGFL2, DMP1, NACA, GUSBP1, MBD3L3,
PRRC2B, RBM15B, C6orf132, H1-10

Low expression (541):
UFM1, MTERF3, ANKRD26, HINT1, DR1, PRMT9, HSPE1, USP16, LOC344593, MED21, COX7C, PLEKHA8, PSTK, PIGW, HSPE1P7, EMC3, SLC2A9, HACD3, ANAPC13, POLR2K, MRPS23, TBC1D12, H4C3, COMMD10, SPATA17,
GMFB, PRSS50, HSPA14, NIF3L1, TMEM231, TRIP12, KGD4, TBC1D19, SLC16A10, KRCC1, IZUMO4, C8orf44, ZMYM6, EEF1A1P9, BRMS1L, CCT6B, ALG10, RAVER2, EID1, SIKE1, PEX11G, APOOL, PDCD10, DCUN1D4, ZNF655,
PACRG, SSR1, ARIH2OS, RAB10, PIGH, C9orf72, PIGB, ZNF165, MAP7, COPS4, ZWILCH, SLAMF1, JAK2, ARV1, AGPS, ERMP1, HSPA8, SLC35A1, IFT70A, CCDC126, CACYBP, DNAJB9, EMC2, NBN, VPS4B,
FAR1, OR7E5P, DNAJC19, SLC24A5, TMEM14B, SAA1, HIGD1A, PRKAG1, KICS2, ORC3, PIGK, PCDHA8, ARMC10P1, ABHD10, WDR55, C1GALT1, NDUFB3, TRMT1L, SMIM19, PPA2, PRDX5, ETFRF1, DCAF17, TRPM7, CHRFAM7A,
PSMC2, LINC00977, MINDY3, TRAPPC8, RALGAPA1, TRAM1L1, TOMM5, CYLD, LRRC3, FBXL5, TM7SF3, COPS8, MRPL39, MOB4, C1QL4, IFT43, GTPBP4, EMC6, TRIM51G, NEK1, ARMC10, SLC9D1, TIMM8B, C1DP3, SLC67A2,
LANCL2, ATP6V1E2, LOC100289026, PSMA3, PEX11A, MRPL40, LANCL1, PPP1CC, GATC, STK38L, TRAF3IP3, C1orf53, NMRK2, SEC16B, HSPD1, SACM1L, NDUFB2, TMED7, FUT8, MSR1, BIRC2, PYROXD1, RAD9B, CLCNKB, ZNRF2P1,
RAD51C, ABHD12, TYW3, ATPSCKMT, ZBTB8OSP1, COPS9, CCPG1, GEMIN8, RHEBL1, PIGP, MRPS18C, TMEM126B, SEC61B, EID3, UBE2D2, TMEM116, SPTSSB, UEVLD, EXTL2, ALDH3A2, RPA3, SRP72, B3GNT3, NUCB2, MARCKS,
THUMPD3, CLDN9, CREBL2, COMMD8, HSPA1L, COXFA4, PPP2R2A, ZHX1, CETN4P, NAA20, NR1D2, ZNF630, GFM2, MLH1, PNPLA4, POC5, CHMP5, MRPL19, SPCS2, ATR, TMCO1, CHURC1, YIPF6, LACTB2, PSMD13,
KPNA5, RHOBTB1, POP5, ERGIC2, EEF1E1, COPS2, MRPL15, SOCS5, MAGEA5P, ZW10, NUDT17, TCFL5, CLYBL, SMCHD1, RAMP2, NDUFB6, ZNF518A, NUFIP2, OTUD1, C5orf34, DENND1B, KPNA3, TNNC2, MRPS33, SDHAF4,
CTAGE9, PFN4, DNAJC10, INGX, VWDE, TMBIM4, POLR1F, PSMB1, VPS50, ZRANB3, SORD, KLHL42, ALG5, IBTK, SERPINA10, BAG2, FRMPD2, BLOC1S6, PEF1, CCT4, SLC71A3P, OR6M1, C6orf52, ZFAND6, COX16,
ARHGAP5, OR1D4, PRKN, FXR1, SNTA1, MFSD8, UTP14A, PURG, AGBL5, PSMA6, AHSA2P, AZI2, ZNF641, IPO11, ZFYVE16, UBAP1L, ASNSD1, SLC39A9, RCN2, LOC729973, CACUL1, ZDHHC4, TCP10L3, TMEM18, LOC284912,
SLC35G2, ELP6, LOC729603, BAALC-AS2, CEP192, MRPL22, SAR1B, SLC9A2, NUDT15, OGFOD2, PPAT, LAMTOR5, VAMP4, FAM149B1, YTHDF3, ST20-AS1, MRPL36, ANKRD16, ALG11, CUTC, TCP10L, MAIP1, NCOA4, NAG18, CYP11A1,
CCT5, GEMIN6, ANKRD65, FER, WBP4, TRIM25, RARS1, LZTFL1, CSKMT, ANKMY1, ARL8B, POT1, ENTPD7, CCDC15, KLLN, GLRX3, PPP6C, MRPS28, OGFRL1, YWHAQ, SELENOF, LOC284837, ELL3, NDUFV2, PMS1,
TMCO6, ARL6IP1, AZIN2, SRP19, NR5A1, PPP2CA, LCTL, ALG10B, RLIG1, RBX1, LGALS7B, PTGER1, ZMPSTE24, COX7B, FGD6, DDX52, AGGF1, DNAJA1, AMACR, LINC00852, ARL14EP, ADNP2, METTL2A, PPOX, MRPL47,
TXNRD3, NRDE2, THAP7-AS1, CLCN3, ATL2, C17orf67, MTFR1L, GYPE, DMRTA1, POLD4, PDE6D, THAP5, UBE2W, TIMM23, DYNC2LI1, TSLIG3A, CMBL, ATP8B4, SMOX, ZNF805, RARS2, SNX6, ZCWPW1, CARF, OSBPL11,
TMED10, RWDD3, TM2D1, DKFZP434F142, RAP1B, OXNAD1, CCT2, SUB1, FBXL19-AS1, GDF5, MOCS2, DDX43, CHMP2B, SLC22A10, OR1D5, N4BP2L2, WDR53, ZNF658, SPAG7, ZNF613, CDKL1, GLIPR1L2, ZNF22, CELSR1, PSMD12,
FUT8-AS1, RMDN1, POLR3K, NXPE3, CMTR2, TMEM50B, C3orf62, C18orf32, TMEM67, TDP2, ZNF474, PGLYRP4, BRWD1, ZGRF1, OSGIN2, KLK5, RNF13, COPB1, SNX3, C14orf132, PBLD, OGN, CANT1, RD3, TSPAN31,
ZNF837, SSB, CHIC1, SCARB2, BMP8A, STIMATE, SLIRP, FAM167A-AS1, ARPP19, ERMARD, PCOLCE2, PRPS1, METAP2, TMEM263, PACRGL, CDC5L, YARS2, CRBN, ATAD1, DDX59, TSTD1, HIGD2B, GGT8P, PSMD10, MORN1,
PPP2R3C, PLRG1, HHATL, STARD4, SPHAR, HSPA4L, ATG14, TMEM209, CSNK1G3, PM20D2, RMP64, TUBAL3, CAPZA2, ANXA2P1, LIFR, CPSF4L, ZNF750, MRPS31, TXNDC9, ABRAXAS2, IFIT3, HSD11B1, SLC25A46, C5orf47, UBE4A,
EMG1, UTS2B, TBC1D9, BBIP1, NSMCE2, EIF4E3, TRIM9, NUDT16L1, VRK2, USP14, SCAMP1-AS1, DHDDS, TAS2R19, RFC5, PPM1A, CHSY3, NSUN3, PDHB, TEFM, PAQR4, USP53, ABHD13, URB1-DT, CCDC102B, TSPAN19,
RPP38-DT, TCAIM, APOBEC3G, TICAM2, CT55, SHQ1, FBXO4, IFT74, CAPN13, MLF1, S100A7, TMF1, USP15, RSBN1, NUDT2, OR7E91P, FBXO28, SGPP1, RBM25, SBDSP1, KRT3, PIP, PWWP3B, MROH7, SOD1,
MPLKIP, TMEM14C, ZNF222, SMIM12, ALG14, LOC100132062, CNOT10, NNMT, LTN1, NAPG, PHTF2, SPAG16, IFIT5, GABARAPL2, MAPDA, TRAPPC2L

Gene set: IZ in ventrolateral prefrontal cortex
